# PRDM6 (PR/SET domain 6)

Organism: Homo sapiens
Source: ChEA3 tissue library, lymphatic
Content: genes co-expressed with the factor in samples of this tissue

Co-expressed genes (300):
PDE3A, IGFBP5, NHS, PRRX1, SULF1, DIO2, COL6A3, COL14A1, FAP, RGS22, PPL, LUM, SGCD, SYNPO2, IGF1, PDE5A, DDR2, FREM1, FNDC1, CMYA5, SFRP2, REM1, DKK2, ALDH7A1P2, THBS2,
CDC50B, PRDX3P4, IGKV3OR22-2, SERTAD4, EPYC, CGB5, COL12A1, BNC2, DPYSL3, VGLL3, HS6ST3, CYP4Z1, PTPRU, SFRP4, PROM1, DZIP1, TEAD3, MFAP5, RBPMS, ARHGAP20, GASK1A, ADAMTS12, TGFB3, PCDHB6, CCDC102B,
FAT3, ANO1, COL10A1, BICC1, ECM2, EDNRA, EDIL3, SULT1E1, ANTXR1, RP11-139K1.2, PDZRN4, RNF180, CCDC80, ABCA10, LPP, VTCN1, FAT1, FSTL1, MUC20, IGHV3-71, SPARCL1, STS, VCAN, B3GNT3, MXRA5,
RP11-753G20.2, ERLIN2, ASPN, ABCA9, ST6GAL2, COL16A1, TSHZ2, SH3RF2, RSPO4, FGFBP1, CPE, PLXDC2, MN1, PDE1A, ANXA4, CSRP2, SORBS1, KLF5, KRT80, RIMKLB, PPP1R12B, ITGBL1, PPIC, POSTN, CLDN10,
PALLD, SFRP1, C1orf226, IGHJ1, HR, PCP4L1, PPP1R1B, NFATC4, IGFL1P1, CYBRD1, SALL4P7, RP3-389A20.5, SBSPON, PTGIS, CDON, DNALI1, BOC, PRRX2, GLT8D2, PWWP3B, PDZRN3, HSD3B1, NTM, SLPI, MYO5B,
ERBB2, EBF2, PCDHB8, BCL2L1, SOX13, ERRFI1, AC006262.11, HEY2, RND3, OFD1P4Y, MPZL2, ABCC9, PBX1, PCYOX1, FZD7, ALDH1L2, RP11-129G17.2, FHL5, ANKRD29, CTSK, SMOC2, SUSD2, GRB7, ADGRL3, HNMT,
PCDHA11, PDLIM5, PCDHB16, C1orf198, TMEM47, MEOX2, MITF, PALMD, UPK2, NHSL3, POF1B, PGAP3, DNM1P34, LMX1A, BCL2L2, KRT19, GPRC5A, SCG2, AQP5, LAPTM4A, GJB3, TPD52L1, CALD1, OSBPL1A, TSPAN1,
MMP2, OMD, ZNF385D, IRAG1, LCN2, SERPINB3, PDZK1IP1, LHFPL6, CEACAM7, CEACAM6, TBX18, GRHL3, FOXR1, WFDC2, RP5-1052I5.2, TPM1, BASP1P1, KATNBL1P5, RARRES1, TACC2, PROS1, LYPD2, EPB41L1, GMNC, HIGD1AP6,
ASAP3, LYZL1, SCARA5, MUC4, MXRA8, LRATD1, CAPN13, EGFR, SMIM22, CEACAM5, COL5A1, PCDHB4, PLEKHS1, FILIP1L, GAS1, AGR2, FHL2, BPIFA1, TCIM, FTH1P5, PDLIM3, BTC, RPL17P19, CXCL17, KCNS3,
COL3A1, SCGB1A1, DLX3, ACKR3, OLFML2B, SH3PXD2B, ELF3, ID4, FBN1, MYLK, NLRP2, LRP11, PLCXD3, KCNK1, APOL1, CILP, ADAM3B, SH3D19, EPHA3, MIEN1, PTPN3, SLC6A14, NIPAL2, CALHM5, HOXC9,
LAMP5, NEXN, FSTL3, SCEL, TPBG, NFIA, SYNDIG1, NUS1P2, FGF7, MYH14, SERPINB4, C1R, AC013461.1, NTAN1P3, CCNO, RAB25, DIP2C, PARM1, INAVA, TBX15, PI3, CIMIP1, ACKR2, PLA1A, AGR3,
PHLDB2, PRR15, AVPR1A, MGP, FIGLA, THBS4, SOD3, TEAD1, AQP1, NBL1, HOXB9, S100A2, MRAS, COL6A1, LAD1, OR51E1, MSRB3, PI15, FILIP1, PRKAA2, CCDC3, MISP, DOK5, CCN4, UPK1A
